positive regulation of stress-activated MAPK cascade (GO:0032874)
Rattus norvegicus, miEAA, GO Annotations indirect mature

microRNAs (6):
- rno-miR-107-3p
- rno-miR-181c-5p
- rno-miR-199a-5p
- rno-miR-200a-3p
- rno-miR-203a-3p
- rno-miR-27a-3p
